Organism: Canis lupus familiaris
Source: Gene Ontology annotations
Aspect: biological process
Evidence codes: IEA electronic annotation

Genes annotated directly (1):
- PINK1 (PTEN induced kinase 1): involved in, IEA

GO term: negative regulation of intrinsic apoptotic signaling pathway in response to hydrogen peroxide
Any process that stops, prevents or reduces the frequency, rate or extent of intrinsic apoptotic signaling pathway in response to hydrogen peroxide.
Identifier: GO:1903751
Synonyms: down regulation of hydrogen peroxide-induced intrinsic apoptotic signaling pathway; down regulation of intrinsic apoptotic signaling pathway in response to H2O2; down regulation of intrinsic apoptotic signaling pathway in response to hydrogen peroxide; down-regulation of hydrogen peroxide-induced intrinsic apoptotic signaling pathway; down-regulation of intrinsic apoptotic signaling pathway in response to H2O2; down-regulation of intrinsic apoptotic signaling pathway in response to hydrogen peroxide
Parent terms: is a negative regulation of hydrogen peroxide-mediated programmed cell death; is a negative regulation of oxidative stress-induced intrinsic apoptotic signaling pathway; is a regulation of intrinsic apoptotic signaling pathway in response to hydrogen peroxide
Regulates: negatively regulates intrinsic apoptotic signaling pathway in response to hydrogen peroxide
Child terms with annotated genes: negative regulation of hydrogen peroxide-induced neuron intrinsic apoptotic signaling pathway (1)
